# PMC5364060-NIHMS808256-supplement-supp table1.xlsx-LG1 Pathways Down - Genes-Unfolded Protein Response

Organism: Homo sapiens
Source: Enrichr library Rummagene signatures
Set type: gene sets mined from supplementary tables of open-access papers
Resource: https://rummagene.com/

Labelled down (26):
- EIF4A1 (eukaryotic translation initiation factor 4A1)
- KHSRP (KH-type splicing regulatory protein)
- PDIA5 (protein disulfide isomerase family A member 5)
- SEC31A (SEC31 homolog A, COPII component)
- DCTN1 (dynactin subunit 1)
- CNOT4 (CCR4-NOT transcription complex subunit 4)
- WIPI1 (WD repeat domain, phosphoinositide interacting 1)
- FUS (FUS DNA/RNA binding protein)
- CKS1B (CDC28 protein kinase regulatory subunit 1B)
- SHC1 (SHC adaptor protein 1)
- SRPRA (SRP receptor subunit alpha)
- EXOSC9 (exosome component 9)
- EIF4G1 (eukaryotic translation initiation factor 4 gamma 1)
- TUBB2A (tubulin beta 2A class IIa)
- ERO1A (endoplasmic reticulum oxidoreductase 1 alpha)
- BAG3 (BAG cochaperone 3)
- H2AX (H2A.X variant histone)
- EXOSC2 (exosome component 2)
- CCL2 (C-C motif chemokine ligand 2)
- KDELR3 (KDEL endoplasmic reticulum protein retention receptor 3)
- EXOSC10 (exosome component 10)
- DCP1A (decapping mRNA 1A)
- NFYB (nuclear transcription factor Y subunit beta)
- EEF2 (eukaryotic translation elongation factor 2)
- SPCS3 (signal peptidase complex subunit 3)
- ATP6V0D1 (ATPase H+ transporting V0 subunit d1)

Study: PMC5364060
